Organism: Mus musculus
Source: miEAA, miRWalk GO mature

microRNAs (18):
- mmu-let-7b-5p
- mmu-miR-101a-3p
- mmu-miR-122-5p
- mmu-miR-124-3p
- mmu-miR-125b-5p
- mmu-miR-145a-5p
- mmu-miR-149-5p
- mmu-miR-15a-5p
- mmu-miR-1a-3p
- mmu-miR-24-3p
- mmu-miR-297a-5p
- mmu-miR-34b-5p
- mmu-miR-362-5p
- mmu-miR-425-5p
- mmu-miR-709
- mmu-miR-758-3p
- mmu-miR-7b-5p
- mmu-miR-9-5p

microRNA set: GO0045725 positive regulation of glycogen biosynthetic process
